Organism: Homo sapiens
Source: miEAA, miRTarBase mature

microRNAs (28):
hsa-miR-650, hsa-miR-122-5p, hsa-miR-1827, hsa-miR-5088-5p, hsa-miR-4437, hsa-miR-1207-5p, hsa-miR-4707-5p, hsa-miR-4763-3p, hsa-miR-615-5p, hsa-miR-6715a-3p, hsa-miR-3612, hsa-miR-6808-5p, hsa-miR-371a-5p, hsa-miR-4738-5p, hsa-miR-335-5p, hsa-miR-940, hsa-miR-7977, hsa-miR-6893-5p, hsa-miR-6715b-3p, hsa-miR-148b-3p, hsa-miR-5587-3p, hsa-miR-7704, hsa-miR-6836-5p, hsa-miR-6890-5p, hsa-miR-6132,
hsa-miR-6784-5p, hsa-miR-6840-3p, hsa-miR-6763-3p

microRNA set: CPNE5
